# mitochondria-nucleus signaling pathway (GO:0031930)

Organism: Homo sapiens
Source: miEAA, GO Annotations indirect mature

microRNAs (102):
hsa-miR-1976, hsa-miR-526b-3p, hsa-miR-20a-5p, hsa-miR-3136-3p, hsa-miR-610, hsa-miR-519d-3p, hsa-miR-143-5p, hsa-miR-6088, hsa-miR-512-3p, hsa-miR-1268b, hsa-miR-365b-5p, hsa-miR-302e, hsa-miR-4731-5p, hsa-miR-6727-3p, hsa-miR-7114-5p, hsa-miR-7107-5p, hsa-miR-6747-3p, hsa-miR-520g-3p, hsa-miR-377-5p, hsa-miR-6794-3p, hsa-miR-17-5p, hsa-miR-1268a, hsa-miR-93-5p, hsa-miR-1304-5p, hsa-miR-6787-3p,
hsa-miR-3115, hsa-miR-4770, hsa-miR-6789-3p, hsa-miR-520a-3p, hsa-miR-5698, hsa-miR-6840-3p, hsa-miR-520c-3p, hsa-miR-143-3p, hsa-miR-3135b, hsa-miR-6506-5p, hsa-miR-302b-3p, hsa-miR-7155-3p, hsa-miR-92a-3p, hsa-miR-134-3p, hsa-miR-4279, hsa-miR-520e-3p, hsa-miR-302c-3p, hsa-miR-20b-5p, hsa-miR-101-3p, hsa-miR-4485-5p, hsa-miR-4708-5p, hsa-miR-665, hsa-miR-3198, hsa-miR-4433a-3p, hsa-miR-193b-3p,
hsa-miR-365a-5p, hsa-miR-4722-3p, hsa-miR-4740-3p, hsa-miR-8055, hsa-miR-22-5p, hsa-miR-8082, hsa-miR-1304-3p, hsa-miR-3652, hsa-miR-6890-3p, hsa-miR-6499-3p, hsa-miR-2116-5p, hsa-miR-663b, hsa-miR-4677-5p, hsa-miR-520b-3p, hsa-miR-4294, hsa-miR-122-5p, hsa-miR-8052, hsa-miR-520h, hsa-miR-582-5p, hsa-miR-6736-3p, hsa-miR-302a-3p, hsa-miR-5001-3p, hsa-miR-655-5p, hsa-miR-2276-3p, hsa-miR-4309,
hsa-miR-943, hsa-miR-106a-5p, hsa-miR-4639-3p, hsa-miR-1234-3p, hsa-miR-6086, hsa-miR-6716-5p, hsa-miR-4430, hsa-miR-6514-5p, hsa-miR-504-3p, hsa-miR-302d-3p, hsa-miR-4534, hsa-miR-186-3p, hsa-miR-619-5p, hsa-miR-373-3p, hsa-miR-5089-5p, hsa-miR-7108-5p, hsa-miR-1289, hsa-miR-106b-5p, hsa-miR-6741-5p, hsa-miR-520d-3p, hsa-miR-26b-3p, hsa-miR-372-3p, hsa-miR-3199, hsa-miR-129-5p, hsa-miR-6778-3p,
hsa-miR-5589-5p, hsa-miR-5693
